Organism: Homo sapiens
Source: Human Reference Atlas ASCT+B tables
Organ: bonemarrow pelvis

Gene markers (6):
- CD14 (CD14 molecule)
- CST3 (cystatin C)
- FCN1 (ficolin 1)
- S100A8 (S100 calcium binding protein A8)
- S100A9 (S100 calcium binding protein A9)
- VCAN (versican)

Protein markers (7):
- CD19-
- CD56+
- CD3-
- CD16+
- CX3CR1+
- CD14-/lo
- CXCR4+

Cell type: CD14 monocyte, bonemarrow pelvis
Located in: Bone marrow
